Organism: Mus musculus
Source: Enrichr library MGI Mammalian Phenotype Level 4 2024
Set type: genes associated with a phenotype
Resource: http://www.informatics.jax.org/

Genes (19):
Adrb2, Agtr1a, Agtr2, Aldh2, Asph, Avpr1a, Cacna1d, Cacna2d2, Chrm2, Chrm4, Ffar3, Gja1, Hcn4, Kcnj5, Mecp2, Myl7, Nos1, Scn5a, Slc4a7

Gene set: Abnormal Heart Rate MP:0001629
